Gene set: SIR2
Organism: Saccharomyces cerevisiae
Source: YeastEnrichr library PPI Hubs BioGRID 2018
Set type: interaction partners of the named gene

Genes (74):
ADA2, ADH1, ADR1, BGL2, CCR4, CDC14, CDC8, CHK1, CKA1, CKA2, CSM1, DHH1, DNM1, DOT1, ERB1, ESC2, ESC8, FMP48, FOB1, GAS1, GRX3, GRX4, HCM1, HHF1, HHF2,
HHT1, HHT2, HMT1, HSP82, HTA1, HTB1, HTB2, IFH1, KAP95, LRS4, MCD1, MCM10, MCM3, MCM5, MCM6, MCM7, MPT5, MRE11, NET1, NSI1, PCK1, RFM1, RIF1, RPA135, RPA190,
RPB10, RPC19, RPO31, RTN1, SAK1, SET1, SGF73, SIR1, SIR2, SIR3, SIR4, SKA1, SLX5, SPT10, SSB2, SUM1, TDH3, TOF2, TOP1, VHS1, WHI3, YEF3, ZDS1, ZDS2
